# PD224541

Organism: Homo sapiens
Source: Probes & Drugs

Targets (6):
- ALDH1A1 (aldehyde dehydrogenase 1 family member A1): biochemical pActivity 5.15
- FFP: biochemical pActivity 4.3
- NPC1 (NPC intracellular cholesterol transporter 1): biochemical pActivity 5.55
- PSMB8 (proteasome 20S subunit beta 8): covalent; biochemical pActivity 5.15
- RAB9A (RAB9A, member RAS oncogene family): biochemical pActivity 5.5
- SMN1 (survival of motor neuron 1, telomeric): biochemical pActivity 4.95
